parallel fiber to Purkinje cell synapse
Homo sapiens, Gene Ontology annotations

An excitatory synapse formed by the parallel fibers of granule cells synapsing onto the dendrites of Purkinje cells.

Identifier: GO:0098688
Parent terms: is a excitatory synapse
Aspect: cellular component
Evidence codes: IEA electronic annotation; ISS sequence or structural similarity

Genes annotated directly (2):
- ATP2B3 (ATPase plasma membrane Ca2+ transporting 3): located in, ISS
- CALB2 (calbindin 2): is active in, ISS; IEA

Genes annotated directly: is active in, IEA (21):
- CADM3 (cell adhesion molecule 3)
- CADPS2 (calcium dependent secretion activator 2)
- CBLN1 (cerebellin 1 precursor)
- CBLN3 (cerebellin 3 precursor)
- CNTN6 (contactin 6)
- CTNNA2 (catenin alpha 2)
- GNAO1 (G protein subunit alpha o1)
- GNB5 (G protein subunit beta 5)
- GPM6A (glycoprotein M6A)
- GRID2 (glutamate ionotropic receptor delta type subunit 2)
- GRID2IP (Grid2 interacting protein)
- KCNJ3 (potassium inwardly rectifying channel subfamily J member 3)
- KCNJ9 (potassium inwardly rectifying channel subfamily J member 9)
- P2RX6 (purinergic receptor P2X 6)
- PPP3R1 (protein phosphatase 3 regulatory subunit B, alpha)
- SLC16A7 (solute carrier family 16 member 7)
- SLC6A9 (solute carrier family 6 member 9)
- SPTBN2 (spectrin beta, non-erythrocytic 2)
- SUSD4 (sushi domain containing 4)
- TMEM240 (transmembrane protein 240)
- UNC13C (unc-13 homolog C)
